Organism: Homo sapiens
Source: Enrichr library Rummagene kinases
Set type: gene sets mined from supplementary tables of open-access papers
Resource: https://rummagene.com/

Genes (50):
- RMDN1 (regulator of microtubule dynamics 1)
- STPG4 (sperm-tail PG-rich repeat containing 4)
- MRPL51 (mitochondrial ribosomal protein L51)
- PSMF1 (proteasome inhibitor subunit 1)
- DEFA5 (defensin alpha 5)
- AADACL3 (arylacetamide deacetylase like 3)
- ZNF407 (zinc finger protein 407)
- LCE1C (late cornified envelope 1C)
- HSD3B1 (hydroxy-delta-5-steroid dehydrogenase, 3 beta- and steroid delta-isomerase 1)
- RAB3GAP2 (RAB3 GTPase activating non-catalytic protein subunit 2)
- GLT8D1 (glycosyltransferase 8 domain containing 1)
- EFCAB3 (EF-hand calcium binding domain 3)
- YIPF3 (Yip1 domain family member 3)
- HSD3B2 (hydroxy-delta-5-steroid dehydrogenase, 3 beta- and steroid delta-isomerase 2)
- ZWILCH (zwilch kinetochore protein)
- NEK6 (NIMA related kinase 6)
- RRN3 (RNA polymerase I transcription factor RRN3)
- ADGRB1 (adhesion G protein-coupled receptor B1)
- BDP1 (BDP1 general transcription factor IIIB subunit)
- BABAM1 (BRISC and BRCA1 A complex member 1)
- CHAF1B (chromatin assembly factor 1 subunit B)
- NIP7 (nucleolar pre-rRNA processing protein NIP7)
- RPL27 (ribosomal protein L27)
- WRAP73 (WD repeat containing, antisense to TP73)
- TNKS2 (tankyrase 2)
- CYP1B1 (cytochrome P450 family 1 subfamily B member 1)
- UBE2T (ubiquitin conjugating enzyme E2 T)
- DMXL2 (Dmx like 2)
- PLIN2 (perilipin 2)
- ABO (ABO, alpha 1-3-N-acetylgalactosaminyltransferase and alpha 1-3-galactosyltransferase)
- NTHL1 (nth like DNA glycosylase 1)
- ACVR1 (activin A receptor type 1)
- TMA7B (translation machinery associated 7 homolog B)
- VSTM2A (V-set and transmembrane domain containing 2A)
- BCCIP (BRCA2 and CDKN1A interacting protein)
- PTGFRN (prostaglandin F2 receptor inhibitor)
- JCAD (junctional cadherin 5 associated)
- LCE1B (late cornified envelope 1B)
- ANKRD40CL (ANKRD40 C-terminal like)
- MTARC2 (mitochondrial amidoxime reducing component 2)
- ARHGAP9 (Rho GTPase activating protein 9)
- SAMD11 (sterile alpha motif domain containing 11)
- ARHGEF28 (Rho guanine nucleotide exchange factor 28)
- RRN3P2 (RRN3 pseudogene 2)
- PIP5K1C (phosphatidylinositol-4-phosphate 5-kinase type 1 gamma)
- TMA7 (translation machinery associated 7 homolog)
- KPNA6 (karyopherin subunit alpha 6)
- IGSF3 (immunoglobulin superfamily member 3)
- STRBP (spermatid perinuclear RNA binding protein)
- LCE1E (late cornified envelope 1E)

Set: PMC10245467-mmc3.pdf-267-SYK SYK
Study: PMC10245467
